Organism: Drosophila melanogaster
Source: Alliance of Genome Resources disease annotations
Evidence codes: IEA electronic annotation

Associated genes (25):
- Acer (Angiotensin-converting enzyme-related): implicated via orthology, IEA based on ACE (Hsa)
- Ance (Angiotensin converting enzyme): implicated via orthology, IEA based on ACE (Hsa)
- Ance-2 (Ance-2): implicated via orthology, IEA based on ACE (Hsa)
- Ance-3 (Ance-3): implicated via orthology, IEA based on ACE (Hsa)
- Ance-4 (Ance-4): implicated via orthology, IEA based on ACE (Hsa)
- Ance-5 (Ance-5): implicated via orthology, IEA based on ACE (Hsa)
- cher (cheerio): implicated via orthology, IEA based on FLNA (Hsa)
- ds (dachsous): implicated via orthology, IEA based on DCHS1 (Hsa), Dchs1 (Mmu)
- DZIP1 (DZIP1): implicated via orthology, IEA based on DZIP1 (Hsa), Dzip1 (Mmu)
- Lgr1 (Leucine-rich repeat-containing G protein-coupled receptor 1): implicated via orthology, IEA based on TSHR (Hsa)
- nec (necrotic): implicated via orthology, IEA based on AGT (Hsa)
- Spn27A (Serpin 27A): implicated via orthology, IEA based on AGT (Hsa)
- Spn28B (Serpin 28B): implicated via orthology, IEA based on AGT (Hsa)
- Spn28Da (Serpin 28Da): implicated via orthology, IEA based on AGT (Hsa)
- Spn28Db (Serpin 28Db): implicated via orthology, IEA based on AGT (Hsa)
- Spn28F (Serpin 28F): implicated via orthology, IEA based on AGT (Hsa)
- Spn31A (Serpin 31A): implicated via orthology, IEA based on AGT (Hsa)
- Spn38F (Serpin 38F): implicated via orthology, IEA based on AGT (Hsa)
- Spn42Dd (Serpin 42Dd): implicated via orthology, IEA based on AGT (Hsa)
- Spn43Aa (Serpin 43Aa): implicated via orthology, IEA based on AGT (Hsa)
- Spn47C (Serpin 47C): implicated via orthology, IEA based on AGT (Hsa)
- Spn53F (Serpin 53F): implicated via orthology, IEA based on AGT (Hsa)
- Spn55B (Serpin 55B): implicated via orthology, IEA based on AGT (Hsa)
- Spn88Ea (Serpin 88Ea): implicated via orthology, IEA based on AGT (Hsa)
- Spn88Eb (Serpin 88Eb): implicated via orthology, IEA based on AGT (Hsa)

Disease: mitral valve prolapse
A mitral valve disease where one or both of the cusps of the mitral valve bulge or collapse backward in the left atrium during systole.
Identifier: DOID:988
Synonyms: Barlow's syndrome; Barlow syndrome; click murmur syndrome; click-murmur syndromes; floppy mitral valve; floppy mitral valves
Parent terms: is a mitral valve disease; is a Heart Valve Prolapse
Child terms with annotated genes: X-linked cardiac valvular dysplasia (1)
